Organism: Sus scrofa
Source: Gene Ontology annotations
Aspect: molecular function
Evidence codes: IBA biological aspect of ancestor; IEA electronic annotation

Genes annotated directly (3):
- MACROD1 (mono-ADP ribosylhydrolase 1): enables, IBA; IEA
- MACROD2 (mono-ADP ribosylhydrolase 2): enables, IBA; IEA
- OARD1 (O-acyl-ADP-ribose deacylase 1): enables, IBA; IEA

GO term: ADP-ribosylglutamate-[protein] hydrolase activity
Catalysis of the reaction: 5-O-(ADP-D-ribosyl)-L-glutamyl-[protein] + H2O = L-glutamyl-[protein] + ADP-D-ribose + H+.
Identifier: GO:0140293
Synonyms: ADP-ribosylglutamate hydrolase activity
Parent terms: is a hydrolase activity, hydrolyzing N-glycosyl compounds; is a catalytic activity, acting on a protein
